Organism: Danio rerio
Source: Alliance of Genome Resources curated wild-type expression
Aspect: zebrafish anatomy

Genes expressed here (3):
- lhx5 (LIM homeobox 5): (Hatching:Long-pec, RNA in situ) PMID:32581684
- otpa (orthopedia homeobox a): (Hatching:Long-pec, RNA in situ) PMID:32581684
- th (tyrosine hydroxylase): (Pharyngula:Prim-15, immunohistochemistry) PMID:21148001; (Segmentation:14-19 somites, immunohistochemistry) PMID:21148001; 3 more

Further genes annotated to more specific terms (163):
adcyap1a adgrl3.1 adipor1a adipor1b adipor2 adra2a agrp angpt1 anos1a anos1b ar armc9 arxa ascl1a auts2a auts2b avp bpifcl bsx cadm1b cadm2a cadm2b cadm3 cadm4 cdh6
crha crhb crhbp cxcl12a cxcr4a cyp11a1.1 cyp11a1.2 cyp11c1 cyp17a1 cyp17a2 cyp19a1b cyp21a2 ddc dlx1a dlx2a dlx5a dlx6a dre-mir-107 dre-mir-139 dre-mir-153a dre-mir-221 dre-mir-222 ednraa entpd3 esr1
esr2a fbrs fbrsl1 fdx1 fdx1b fgf3 fosab foxd7 gad1b gal gdnfa gfod1 gfod2 gfra1a gfra1b ghrl ghsra ghsrb gnaq gnrh3 gper1 grid2 grin1a grin2aa grin2ab
grin2ba grin2bb grm1a grm1b grm5a grm5b grm8a grm8b hcrt hcrtr2 hdc her15.1 her4.2 hes4 hrh3 hsd11b2 hsd3b1 hsd3b2 htr1ab htr1d id1 id2a id3 id4 kcnk10a
kiss1ra kiss2 lepr lrrtm4l1 mchr1a mdka mir219.1 mir92b mtnr1ba mtnr1bb ncam1a nkx2-1 nlgn3a nms nos1 nptx2a npvf npy nr5a1a nts ntsr1 opn5 otpb p2rx8 pcdh17
pcdh19 pgr pin1 pmch pmchl pomca prok2 prr12a prr12b ptch2 qrfpra qrfprb rax rbfox1 roraa rxfp3.3b septin3 septin5a septin5b septin8a septin8b setd5 slc17a6a slc6a3 slc6a4b
slco1c1 smim20 spred2b st8sia2 tac1 tac3a tac3b tafa2 th2 trh ucn1 xgb zbtb18

Structure: median tuberal portion
Multi-tissue structure which is part of the hypothalamus and consists of caudal and ventral zones, and is separated from the dorsal hypothalamic zone by a deep ventral sulcus. From Neuroanatomy of the Zebrafish Brain.
Identifier: ZFA:0000392
Parent terms: is a anatomical entity; is a multi-tissue structure; part of hypothalamus
Child terms with annotated genes: caudal hypothalamic zone (97); ventral hypothalamic zone (124)
